Organism: Homo sapiens
Source: Harmonizome dataset GO Biological Process Annotations 2023
Set type: biological process
Association: gene-biological process associations from curated gene annotations
Measurement: association by literature curation

Genes (69):
ACD ACTL6A ACTR5 ACTR8 APEX1 ATM ATR BLM CTC1 DCLRE1B DCLRE1C DNA2 ERCC4 HUS1 HUS1B INO80 INO80B INO80C INO80D INO80E INSL6 LTO1 MAD2L2 MCRS1 MRE11
NBN NFRKB NSMCE2 PARP1 PARP3 POT1 PRKDC PTEN PTGES3 RAD50 RAD51 RAD51D RECQL4 RPA1 RPA2 RPA3 RTEL1 RUVBL1 RUVBL2 SHLD1 SHLD2 SLX1A SMC5 SMC6 SP100
STON1 TENM1 TERF1 TERF2 TERF2IP TERT TFPT TINF2 TRAPPC13 UCHL5 WRN XRCC3 XRCC5 XRCC6 YY1 ZBTB48 ZNF365 ZNF827 ZSCAN4

Gene set: telomere maintenance
Any process that contributes to the maintenance of proper telomeric length and structure by affecting and monitoring the activity of telomeric proteins and the length of telomeric DNA. These processes includes those that shorten and lengthen the telomeric DNA sequences. (Gene Ontology, GO_0000723)
Link: http://amigo.geneontology.org/amigo/term/GO_0000723
